Organism: Homo sapiens
Source: Human Phenotype Ontology gene annotations

Genes with this phenotype in their diseases (3):
- DYM (dymeclin): Smith-McCort dysplasia 1 (OMIM:607326)
- SLC13A1 (solute carrier family 13 member 1): hyposulfatemia with skeletal dysplasia (OMIM:621654, 1/1)
- SLC26A2 (solute carrier family 26 member 2): Multiple epiphyseal dysplasia type 4 (ORPHA:93307, occasional)

Phenotype: Delayed femoral head ossification
Delayed ossification of the femoral head.
Identifier: HP:0008829
Parent terms: is a Abnormal femoral head morphology; is a Abnormal ossification involving the femoral head and neck
